Organism: Caenorhabditis elegans
Source: Gene Ontology annotations
Aspect: biological process
Evidence codes: IBA biological aspect of ancestor; IEA electronic annotation; IMP mutant phenotype; ISS sequence or structural similarity

Genes annotated directly (9):
- dcap-2 (m7GpppN-mRNA hydrolase dcap-2): involved in, IEA
- smg-1 (Serine/threonine-protein kinase smg-1): involved in, IMP PMID:15314158; IEA
- smg-2 (Regulator of nonsense transcripts 1): involved in, IMP PMID:10454541; IEA; IBA
- smg-3 (MIF4G domain-containing protein): involved in, IMP PMID:17562857; IEA; IBA
- smg-4 (UPF3 domain-containing protein): involved in, IMP PMID:11368911; IEA; IBA
- smg-5 (PIN domain-containing protein): involved in, IMP PMID:12554664
- smg-6 (PIN domain-containing protein;PINc domain-containing protein): involved in, IMP PMID:9862469; IBA
- smg-8: involved in, IMP PMID:19417104; IEA; IBA
- smg-9: involved in, IMP PMID:19417104; IEA; ISS; IBA

Genes annotated directly: involved in, IBA (5):
mag-1 ncbp-1 smgl-2 tiar-1 tiar-2

Further genes annotated to more specific terms (1):
skih-2

GO term: nuclear-transcribed mRNA catabolic process, nonsense-mediated decay
The nonsense-mediated decay pathway for nuclear-transcribed mRNAs degrades mRNAs in which an amino-acid codon has changed to a nonsense codon; this prevents the translation of such mRNAs into truncated, and potentially harmful, proteins.
Identifier: GO:0000184
Synonyms: mRNA breakdown, nonsense-mediated decay; mRNA catabolic process, nonsense-mediated; mRNA catabolism, nonsense-mediated; mRNA degradation, nonsense-mediated decay; nonsense-mediated mRNA decay; nuclear mRNA catabolic process, nonsense-mediated decay
Parent terms: is a nuclear-transcribed mRNA catabolic process
Child terms with annotated genes: nuclear-transcribed mRNA catabolic process, 3'-5' exonucleolytic nonsense-mediated decay (1)
